GO term: hyaloid vascular plexus regression
Species: Rattus norvegicus
Database: Gene Ontology annotations
Description: The developmental process in which the hyaloid vascular plexus is destroyed as a part of its normal progression.
Identifier: GO:1990384
Parent terms: is a anatomical structure regression; part of camera-type eye development
Aspect: biological process
Evidence codes: IEA electronic annotation; ISO sequence orthology; ISS sequence or structural similarity

Genes annotated directly (4):
- Drd2 (dopamine receptor D2): involved in, ISS; IEA; ISO
- Ninj1 (ninjurin 1): acts upstream of or within, ISO
- Slc6a3 (solute carrier family 6 member 3): involved in, ISS; IEA; ISO
- Opn5 (opsin 5): involved in, ISO

Genes annotated directly: involved in, ISS; ISO (4):
Slc17a6, Th, Flt1, Opn4
